Organism: Xenopus tropicalis
Source: Alliance of Genome Resources disease annotations
Evidence codes: IEA electronic annotation

Associated genes (1):
- pnp: implicated via orthology, IEA based on PNP (Hsa), Pnp (Mmu)

Disease: purine nucleoside phosphorylase deficiency
A combined T cell and B cell immunodeficiency that is a rare autosomal recessive metabolic disorder that has material basis in mutation in the PNP gene and characterized mainly by decreased T-cell function.
Identifier: DOID:5813
Synonyms: deficiency of inosine phosphorylase; IMMUNODEFICIENCY DUE TO PURINE NUCLEOSIDE PHOSPHORYLASE DEFICIENCY; nucleoside phosphorylase deficiency; PNP deficiency; PNP-RELATED DISORDER
Parent terms: is a autosomal recessive disease; is a combined T cell and B cell immunodeficiency; is a purine-pyrimidine metabolic disorder
